Organism: Sus scrofa
Source: Gene Ontology annotations
Aspect: biological process
Evidence codes: IBA biological aspect of ancestor; IDA direct assay; IEA electronic annotation

Genes annotated directly (6):
- ALOX12 (arachidonate 12-lipoxygenase, 12S type): involved in, IEA
- ALOX12B (arachidonate 12-lipoxygenase, 12R type): involved in, IBA; IEA
- ALOX15 (arachidonate 15-lipoxygenase): involved in, IDA PMID:8305485; IEA
- ALOX15B (arachidonate 15-lipoxygenase type B): involved in, IBA; IEA
- ALOXE3 (arachidonate lipoxygenase 3): involved in, IBA; IEA
- PNPLA8 (patatin like phospholipase domain containing 8): involved in, IEA

GO term: linoleic acid metabolic process
The chemical reactions and pathways involving linoleic acid, an unsaturated omega-6 fatty acid that has the molecular formula C18H32O2.
Identifier: GO:0043651
Synonyms: linoleic acid metabolism
Parent terms: is a long-chain fatty acid metabolic process; is a unsaturated fatty acid metabolic process; is a olefinic compound metabolic process
